# CHEMBL19476

Organism: Homo sapiens
Source: DSigDB
Evidence: ChEMBL activity

Targets (3):
- HSD17B10 (hydroxysteroid 17-beta dehydrogenase 10): Potency 25118.9 nM
- THPO (thrombopoietin): Potency 12589.3 nM
- CYP3A4 (cytochrome P450 family 3 subfamily A member 4): Potency 3981.1 nM; AC50 3981.07 nM
